Relations of Homo sapiens SUN2 in curated interaction databases, through Pathway Commons

SUN2 interacts with ACADS (IntAct/BioGRID) [PMID 28514442, 33961781]; ACTC1 (IntAct) [PMID 22555292]; ACTN1 (IntAct) [PMID 22555292]; ACTN4 (IntAct) [PMID 22555292]; ACVR1C (BioGRID) [PMID 33961781]; ADAM30 (BioGRID) [PMID 33961781]; AGO3 (IntAct/BioGRID) [PMID 19167051]; ALPP (BioGRID) [PMID 33961781]; ANKRD44 (BioGRID) [PMID 33961781]; AOPEP (BioGRID) [PMID 22632968]; ARHGDIA (IntAct/BioGRID) [PMID 30833792]; ARL6IP6 (BioGRID) [PMID 35271311]; ATG12 (IntAct) [PMID 17353931]; ATP5F1D (IntAct/BioGRID) [PMID 30833792]; BRD1 (BioGRID) [PMID 31753913]; BSCL2 (BioGRID) [PMID 33961781]; BTNL2 (BioGRID) [PMID 33961781]; BTRC (IntAct/BioGRID) [PMID 19615732, 25332235, 25900982, 26091241, 28514442, 30833792 and 2 more]; CA9 (BioGRID) [PMID 28692057]; CAV1 (BioGRID) [PMID 33961781]; CAV3 (IntAct/BioGRID) [PMID 28514442, 33961781]; CAVIN3 (BioGRID) [PMID 33961781]; CBLN4 (BioGRID) [PMID 33961781]; CCDC87 (IntAct) [PMID 22555292]; CD1A (BioGRID) [PMID 33961781].
SUN2 interacts with CDC42 (BioGRID) [PMID 31871319]; CDHR4 (BioGRID) [PMID 33961781]; CDK7 (BioGRID) [PMID 36042349]; CEP63 (IntAct) [PMID 35709258]; CFC1 (BioGRID) [PMID 33961781]; CFLAR (IntAct) [PMID 17353931]; CHMP6 (IntAct/BioGRID) [PMID 28514442]; CIC (BioGRID) [PMID 29844126]; CLEC16A (BioGRID) [PMID 36538041]; CLEC2B (BioGRID) [PMID 33961781]; CLEC4A (BioGRID) [PMID 33961781]; COPB1 (IntAct) [PMID 20551905, 22555292]; COPB2 (BioGRID) [PMID 35271311]; COPE (BioGRID) [PMID 27684187, 35271311]; COPG1 (IntAct) [PMID 22555292]; COPS7B (IntAct/BioGRID) [PMID 28514442, 33961781]; CORO1C (IntAct) [PMID 22555292]; CSGALNACT2 (IntAct/BioGRID) [PMID 28514442, 33961781]; CTDNEP1 (IntAct/BioGRID) [PMID 27880917]; CUL1 (IntAct/BioGRID) [PMID 30833792, 36318477]; CYP2J2 (BioGRID) [PMID 33961781]; DDX3X (IntAct) [PMID 22555292]; DERL1 (BioGRID) [PMID 34079125]; DHH (BioGRID) [PMID 33961781]; DHRS4 (IntAct/BioGRID) [PMID 28514442, 33961781].
SUN2 interacts with DISC1 (IntAct/BioGRID) [PMID 29961565]; DNAJB9 (BioGRID) [PMID 33961781]; DNAJC1 (BioGRID) [PMID 33957083]; DNAJC25 (BioGRID) [PMID 33957083]; DNASE1L1 (BioGRID) [PMID 33961781]; E2F3 (IntAct) [PMID 22157815]; ECEL1 (BioGRID) [PMID 33961781]; EDN3 (BioGRID) [PMID 33961781]; EEF1A1 (IntAct) [PMID 22555292]; EEF2 (IntAct) [PMID 22555292]; EIF1AD (IntAct) [PMID 22555292]; EIF4A1 (IntAct) [PMID 22555292]; ELSPBP1 (BioGRID) [PMID 33961781]; EMD (IntAct/BioGRID) [PMID 19933576, 30833792]; ENDOD1 (BioGRID) [PMID 33961781]; EPDR1 (BioGRID) [PMID 33961781]; ESR1 (IntAct/BioGRID) [PMID 31527615]; ESR2 (BioGRID) [PMID 29509190]; EZH2 (BioGRID) [PMID 27634302]; FBXL4 (IntAct/BioGRID) [PMID 28514442, 33961781]; FBXW11 (IntAct/BioGRID) [PMID 19615732, 25332235, 25515538, 25900982, 28514442, 30833792 and 1 more]; FKBP14 (IntAct/BioGRID) [PMID 28514442, 33961781]; FTSJ1 (IntAct/BioGRID) [PMID 30833792]; GBE1 (IntAct/BioGRID) [PMID 30833792]; GGH (BioGRID) [PMID 33961781].
SUN2 interacts with GOLGA7B (IntAct/BioGRID) [PMID 26186194, 28514442, 33961781]; GOLT1B (IntAct/BioGRID) [PMID 26496610]; GXYLT1 (BioGRID) [PMID 33961781]; H4C1 (BioGRID) [PMID 30804502]; H4C11 (BioGRID) [PMID 30804502]; H4C12 (BioGRID) [PMID 30804502]; H4C13 (BioGRID) [PMID 30804502]; H4C14 (BioGRID) [PMID 30804502]; H4C15 (BioGRID) [PMID 30804502]; H4C16 (BioGRID) [PMID 30804502]; H4C2 (BioGRID) [PMID 30804502]; H4C3 (BioGRID) [PMID 30804502]; H4C4 (BioGRID) [PMID 30804502]; H4C5 (BioGRID) [PMID 30804502]; H4C6 (BioGRID) [PMID 30804502]; H4C8 (BioGRID) [PMID 30804502]; H4C9 (BioGRID) [PMID 30804502]; HAPSTR1 (BioGRID) [PMID 35776542]; HECTD1 (BioGRID) [PMID 33711283]; HGS (BioGRID) [PMID 19019082]; HLA-G (BioGRID) [PMID 33961781]; HMGN2 (IntAct/BioGRID) [PMID 30021884]; HNRNPH1 (IntAct/BioGRID) [PMID 22555292, 26760575]; HPN (BioGRID) [PMID 33961781]; HPSE (IntAct/BioGRID) [PMID 30833792].
SUN2 interacts with HSCB (IntAct/BioGRID) [PMID 28380382]; HSPA5 (BioGRID) [PMID 36042349]; IDS (BioGRID) [PMID 33961781]; IFI16 (BioGRID) [PMID 25693804]; IFITM3 (BioGRID) [PMID 33961781]; IGLL5 (BioGRID) [PMID 33961781]; IL5RA (BioGRID) [PMID 33961781]; IRAG2 (IntAct) [PMID 33058875]; KASH5 (IntAct) [PMID 33058875, 33393904]; KCNE3 (BioGRID) [PMID 33961781]; KCNK3 (IntAct) [PMID 36012204]; KLK15 (BioGRID) [PMID 33961781]; KPNA2 (IntAct) [PMID 20551905]; KPNB1 (IntAct) [PMID 20551905]; LATS1 (BioGRID) [PMID 35941108]; LGI1 (BioGRID) [PMID 33961781]; LIMA1 (IntAct) [PMID 22555292]; LIPG (BioGRID) [PMID 33961781]; LMNA (IntAct/BioGRID) [PMID 19933576, 22555292, 28514442, 30419336, 32344865, 33961781 and 1 more]; LMNB1 (BioGRID) [PMID 34079125]; LRP3 (BioGRID) [PMID 33961781]; LRRC59 (BioGRID) [PMID 34079125]; LY86 (BioGRID) [PMID 33961781]; MAPK8 (IntAct/BioGRID) [PMID 25852190]; METAP2 (IntAct/BioGRID) [PMID 28514442, 33961781].
SUN2 interacts with MFAP4 (BioGRID) [PMID 33961781]; MPPE1 (IntAct/BioGRID) [PMID 28514442, 33961781]; MYH9 (IntAct) [PMID 22555292]; MYO1C (IntAct) [PMID 22555292]; NCBP2 (IntAct) [PMID 26382858]; NCBP3 (IntAct) [PMID 26382858]; NCR3 (BioGRID) [PMID 33961781]; NEDD4 (BioGRID) [PMID 33961781]; NEDD4L (BioGRID) [PMID 33961781]; NFX1 (BioGRID) [PMID 31059266]; NHLRC2 (BioGRID) [PMID 31594818]; NOP53 (IntAct/BioGRID) [PMID 28514442, 33961781]; NRM (IntAct/BioGRID) [PMID 25416956]; NTRK1 (BioGRID) [PMID 25921289]; ODF2 (IntAct) [PMID 35709258]; OTULINL (BioGRID) [PMID 31056421]; PCDHB7 (IntAct/BioGRID) [PMID 28514442]; PDE3A (BioGRID) [PMID 33961781]; PDIA6 (IntAct/BioGRID) [PMID 30021884]; PI15 (BioGRID) [PMID 33961781]; PIGH (BioGRID) [PMID 33961781]; PIK3CA (IntAct/BioGRID) [PMID 28514442, 33961781]; PIK3R2 (IntAct) [PMID 28169297]; PIP (BioGRID) [PMID 33961781]; PIP4K2A (IntAct/BioGRID) [PMID 28514442, 33961781].
SUN2 interacts with PIP4K2B (IntAct/BioGRID) [PMID 28514442, 33961781]; PIP4K2C (IntAct/BioGRID) [PMID 28514442, 33961781]; PLD3 (BioGRID) [PMID 35007762]; PLEKHA4 (BioGRID) [PMID 31091453]; PNPLA7 (BioGRID) [PMID 33961781]; POLR1E (IntAct) [PMID 17353931]; POTEF (IntAct/BioGRID) [PMID 28514442, 33961781]; PRG2 (BioGRID) [PMID 33961781]; PRKAA1 (IntAct/BioGRID) [PMID 25852190]; PRPF6 (BioGRID) [PMID 34133714]; PSMD10 (BioGRID) [PMID 30833792]; RAB5A (IntAct/BioGRID) [PMID 21988832, 26496610, 28514442, 31980649, 33961781]; RAB5B (BioGRID) [PMID 21988832]; RAB5C (IntAct/BioGRID) [PMID 17353931, 26496610, 28514442, 33961781]; RAB7A (BioGRID) [PMID 34432599]; RAC1 (BioGRID) [PMID 31871319]; RAC2 (BioGRID) [PMID 31871319]; RAC3 (BioGRID) [PMID 31871319]; RBM14 (IntAct/BioGRID) [PMID 30833792]; RC3H1 (BioGRID) [PMID 30209976]; RC3H2 (BioGRID) [PMID 30209976]; RECQL4 (BioGRID) [PMID 29229926]; RHOA (BioGRID) [PMID 31871319]; RHOC (BioGRID) [PMID 31871319]; RHOD (BioGRID) [PMID 31871319].
SUN2 interacts with RHOF (BioGRID) [PMID 31871319]; RHOG (BioGRID) [PMID 31871319]; RHOH (BioGRID) [PMID 31871319]; RHOJ (BioGRID) [PMID 31871319]; RND2 (BioGRID) [PMID 31871319]; RNF113A (BioGRID) [PMID 35819319]; RNF4 (BioGRID) [PMID 29180619]; RPN1 (BioGRID) [PMID 34079125]; RPS20 (BioGRID) [PMID 21988832]; RYBP (IntAct) [PMID 34316702]; SCARA3 (IntAct/BioGRID) [PMID 26186194, 28514442, 33961781]; SCARNA22 (BioGRID) [PMID 22751105]; SCGB1D1 (BioGRID) [PMID 33961781]; SDF2L1 (BioGRID) [PMID 33961781]; SEC61B (BioGRID) [PMID 34079125]; SEC62 (BioGRID) [PMID 34079125]; SFTPC (BioGRID) [PMID 33961781]; SGPL1 (IntAct/BioGRID) [PMID 30833792]; SH3GL3 (IntAct/BioGRID) [PMID 31980649]; SIRPD (BioGRID) [PMID 33961781]; SKP1 (IntAct/BioGRID) [PMID 30833792, 33961781]; SLC16A11 (IntAct) [PMID 28666119]; SLC25A46 (BioGRID) [PMID 32877691]; SMG1 (IntAct/BioGRID) [PMID 30833792]; SNAI1 (BioGRID) [PMID 29331416].
SUN2 interacts with SNCA (BioGRID) [PMID 36634849]; SNX27 (BioGRID) [PMID 34315543]; SOX2 (BioGRID) [PMID 34732716]; SRSF10 (BioGRID) [PMID 34133714]; SSR1 (BioGRID) [PMID 34079125]; ST7 (BioGRID) [PMID 29395067]; ST8SIA4 (BioGRID) [PMID 33961781]; SUMF1 (BioGRID) [PMID 33961781]; SUZ12 (BioGRID) [PMID 27634302]; SYNE1 (IntAct/BioGRID) [PMID 22632968, 30833792, 33058875, 33393904]; SYNE2 (IntAct/BioGRID) [PMID 19933576, 22555292, 22632968, 30833792, 33058875]; SYNE3 (IntAct/BioGRID) [PMID 33058875, 34079125]; SYNE4 (IntAct) [PMID 33058875, 33393904]; TACR3 (BioGRID) [PMID 33961781]; TCTN3 (IntAct/BioGRID) [PMID 26638075]; TDRKH (BioGRID) [PMID 33961781]; TGOLN2 (BioGRID) [PMID 35696571]; TJP1 (IntAct/BioGRID) [PMID 28514442]; TM2D3 (BioGRID) [PMID 33961781]; TMBIM4 (IntAct) [PMID 17353931]; TMEM106A (BioGRID) [PMID 33961781]; TMEM43 (IntAct) [PMID 21391237]; TMEM87A (BioGRID) [PMID 33961781]; TMPRSS13 (BioGRID) [PMID 33961781]; TMT1A (BioGRID) [PMID 34079125].
SUN2 interacts with TNFSF18 (BioGRID) [PMID 33961781]; TP53BP1 (BioGRID) [PMID 22990118]; TRIM25 (BioGRID) [PMID 29117863]; TRIM67 (BioGRID) [PMID 36215168]; TSGA10IP (BioGRID) [PMID 33961781]; TTN (IntAct) [PMID 22555292]; UBA1 (IntAct) [PMID 22555292]; UGP2 (IntAct/BioGRID) [PMID 28514442]; UGT1A7 (BioGRID) [PMID 33961781]; UQCC1 (BioGRID) [PMID 33961781]; USP20 (IntAct/BioGRID) [PMID 19615732]; VCP (BioGRID) [PMID 36318477]; VIRMA (BioGRID) [PMID 29507755]; WDR6 (IntAct/BioGRID) [PMID 30833792]; YAP1 (BioGRID) [PMID 25796446]; YWHAB (IntAct/BioGRID) [PMID 30833792]; ZCCHC8 (IntAct/BioGRID) [PMID 30833792]; ZNF598 (BioGRID) [PMID 28685749]; ZNRF4 (IntAct/BioGRID) [PMID 28514442, 33961781]; ZRANB1 (BioGRID) [PMID 35944360].
SUN2 is affected by zinc(2+) (IntAct) [PMID 14681455, 22632968, 33058875, 33393904].
SUN2 is in a complex with KASH5 (IntAct) [PMID 14681455, 22632968, 33393904]; SYNE1 (IntAct) [PMID 14681455, 22632968, 33393904]; SYNE2 (IntAct) [PMID 14681455, 22632968, 33393904]; SYNE3 (IntAct) [PMID 14681455, 22632968, 33058875, 33393904]; SYNE4 (IntAct) [PMID 14681455, 22632968, 33058875, 33393904].